GO term: vesicle organization
Species: Caenorhabditis elegans
Database: Gene Ontology annotations
Description: A process that is carried out at the cellular level which results in the assembly, arrangement of constituent parts, or disassembly of a vesicle.
Identifier: GO:0016050
Synonyms: vesicle organisation
Parent terms: is a organelle organization
Child terms with annotated genes: phagolysosome assembly (8); vesicle budding from membrane (18); vesicle coat assembly (3); vesicle fusion (38); endosome organization (17); synaptic vesicle maturation (2); secretory granule organization (5)
Aspect: biological process
Evidence codes: IBA biological aspect of ancestor; IMP mutant phenotype

Genes annotated directly (2):
- sar-1 (Small COPII coat GTPase SAR1): involved in, IBA
- unc-26 (Synaptojanin): involved in, IMP PMID:10931870

Further genes annotated to more specific terms (80):
aex-4, alx-1, apd-3, C56A3.8, cccp-1, ccz-1, ced-1, chmp-7, dhhc-4, dyn-1, epg-5, F32D8.14, gldi-4, gos-28, hid-1, lst-4, maa-1, memb-1, memb-2, npp-20, R12C12.5, rab-14, rab-7, ral-1, rfgp-2,
ric-19, ric-4, rme-8, rund-1, sec-22, sec-23, sec-24.1, sec-24.2, sec-31, snap-29, snb-1, snb-2, snb-5, snb-6, snb-7, snt-4, snt-6, snx-1, snx-6, sqst-1, sqst-2, sqst-3, sqst-4, sqst-5, syx-16,
syx-17, syx-2, syx-3, syx-4, syx-5, syx-7, T27E4.1, tbc-8, tfg-1, unc-11, unc-64, uso-1, vamp-7, vamp-8, vha-10, vps-11, vps-18, vps-20, vps-32.1, vps-41, vps-60, vps-8, vti-1, wshc-5, Y47G6A.18,
Y60A3A.19, Y71A12B.10, ykt-6, ZC8.6, ZK632.12
